Organism: Rattus norvegicus
Source: Alliance of Genome Resources disease annotations
Further genes annotated only to more specific terms: 378
Evidence codes: IEA electronic annotation

Associated genes (15):
- Adra2a (adrenoceptor alpha 2A): implicated via orthology, IEA based on ADRA2A (Hsa)
- Apol2 (apolipoprotein L2): marker via orthology, IEA based on APOL2 (Hsa)
- Apol7al1 (apolipoprotein L7a like 1): marker via orthology, IEA based on APOL2 (Hsa)
- Apol7bl1 (apolipoprotein L7b like 1): marker via orthology, IEA based on APOL2 (Hsa)
- Apol9a (apolipoprotein L9a): marker via orthology, IEA based on APOL2 (Hsa)
- Calm2 (calmodulin 2): marker via orthology, IEA based on CALM2 (Hsa)
- Cnr1 (cannabinoid receptor 1): implicated via orthology, IEA based on CNR1 (Hsa)
- Crhbp (corticotropin releasing hormone binding protein): implicated via orthology, IEA based on CRHBP (Hsa)
- Drd4 (dopamine receptor D4): implicated via orthology, IEA based on DRD4 (Hsa)
- Htr1a (5-hydroxytryptamine receptor 1A): implicated via orthology, IEA based on HTR1A (Hsa)
- Htr1b (5-hydroxytryptamine receptor 1B): implicated via orthology, IEA based on HTR1B (Hsa)
- Nrg1 (neuregulin 1): implicated via orthology, IEA based on NRG1 (Hsa)
- Oxtr (oxytocin receptor): implicated via orthology, IEA based on OXTR (Hsa)
- Sema3b (semaphorin 3B): marker via orthology, IEA based on SEMA3B (Hsa)
- Slc6a4 (solute carrier family 6 member 4): implicated via orthology, IEA based on SLC6A4 (Hsa)

Disease: substance abuse
A substance-related disorder that involves a maladaptive pattern of substance use leading to significant impairment in functioning.
Identifier: DOID:302
Synonyms: substance abuses
Parent terms: is a substance-related disorder
Child terms with annotated genes: opioid abuse (24); alcohol use disorder (349); amphetamine abuse (37); cocaine abuse (45); cannabis abuse (11)
